# mitotic actomyosin contractile ring assembly actin filament organization

Organism: Caenorhabditis elegans
Source: Gene Ontology annotations
Aspect: biological process
Evidence codes: IBA biological aspect of ancestor

Any actin filament organization that is involved in mitotic actomyosin contractile ring assembly.

Genes annotated directly (1):
- pes-7 (Calponin-homology (CH) domain-containing protein): involved in, IBA

Identifier: GO:1903479
Synonyms: actin filament organisation involved in contractile ring assembly involved in mitotic cytokinesis; actin filament organisation involved in mitotic actomyosin contractile ring assembly; actin filament organization involved in mitotic actomyosin contractile ring assembly
Parent terms: is a mitotic cell cycle process; is a actomyosin contractile ring assembly actin filament organization; part of mitotic actomyosin contractile ring assembly
